TERGURIDE
Homo sapiens, DGIdb

Targets (13):
- ADRA1A (adrenoceptor alpha 1A): inhibitor; GuideToPharmacology
- ADRA2A (adrenoceptor alpha 2A): inhibitor; GuideToPharmacology
- ADRA2B (adrenoceptor alpha 2B): inhibitor; GuideToPharmacology
- ADRA2C (adrenoceptor alpha 2C): inhibitor; GuideToPharmacology
- DRD2 (dopamine receptor D2): agonist, inhibitor; GuideToPharmacology
- DRD3 (dopamine receptor D3): agonist; GuideToPharmacology
- DRD4 (dopamine receptor D4): inhibitor; GuideToPharmacology
- HTR1A (5-hydroxytryptamine receptor 1A): agonist; GuideToPharmacology
- HTR1B (5-hydroxytryptamine receptor 1B): agonist; GuideToPharmacology
- HTR1D (5-hydroxytryptamine receptor 1D): agonist; GuideToPharmacology
- HTR2A (5-hydroxytryptamine receptor 2A): agonist; GuideToPharmacology, TdgClinicalTrial
- HTR2B (5-hydroxytryptamine receptor 2B): inhibitor; GuideToPharmacology, TdgClinicalTrial
- HTR2C (5-hydroxytryptamine receptor 2C): inhibitor; GuideToPharmacology
